# UFM1 transferase activity

Organism: Dictyostelium discoideum
Source: Gene Ontology annotations
Aspect: molecular function
Evidence codes: IBA biological aspect of ancestor

Catalysis of the transfer of UFM1 from one protein to another via the reaction X-UFM1 + Y = Y-UFM1 + X, where both X-UFM1 and Y-UFM1 are covalent linkages.

Genes annotated directly (2):
- DDB_G0283667 (hypothetical protein): enables, IBA
- ufc1 (ubiquitin-like post-translational modifier): enables, IBA

Identifier: GO:0071568
Parent terms: is a ubiquitin-like protein transferase activity
Child terms with annotated genes: UFM1 conjugating enzyme activity (1); UFM1 ligase activity (1)
